Gene set: actin filament bundle organization (GO:0061572)
Species: Caenorhabditis elegans
Database: WormEnrichr library Coexpression Predicted GO Biological Process 2018
Set type: genes predicted for the term from their co-expression with genes already linked to it

Genes (200):
kin-20, pkc-1, spc-1, cfi-1, ddr-1, unc-7, syd-2, pry-1, atg-2, tpa-1, klc-2, tag-180, jnk-1, qui-1, slo-1, gbb-1, unc-80, gpb-1, sup-37, sid-3, dlk-1, unc-9, cebp-1, sam-10, daf-1,
slt-1, hlb-1, feh-1, kin-36, unc-36, myrf-2, lrch-1, frm-1, unc-64, rei-2, cam-1, let-2, egl-19, egl-10, unc-10, ogt-1, aex-3, lrk-1, jac-1, F10E7.9, vab-1, vps-50, trp-2, lin-59, hlh-30,
che-12, mig-15, unc-79, unc-18, plc-1, acy-1, tom-1, zfh-2, exc-7, ten-1, R09E10.5, plx-1, unc-70, sec-16A.2, shn-1, magi-1, atgp-1, sma-1, zoo-1, unc-44, syd-1, tln-1, rab-3, F47G4.4, sma-9,
tmc-1, ttx-1, dyc-1, gap-1, chd-3, dpy-23, unc-16, atg-9, lam-2, coh-1, ptl-1, tub-2, col-99, C24A8.6, hif-1, lin-14, crb-1, bug-1, sem-4, kin-29, gid-2, vab-10, cbp-1, clec-78, lad-2,
toca-1, nlg-1, gei-4, mlk-1, unc-41, dep-1, sop-2, avr-14, daf-19, zag-1, unc-33, ajm-1, mab-20, ldb-1, dot-1.1, hda-4, let-526, cls-3, daf-8, hbl-1, gck-4, twk-39, ccb-1, set-16, frm-3,
alg-1, unc-53, daf-5, tax-6, siah-1, ptp-3, cpna-5, grk-2, grdn-1, cgef-1, vhp-1, lin-2, kpc-1, klu-1, dlg-1, src-1, ceh-17, unc-103, unc-2, rimb-1, syg-2, ist-1, madd-2, clip-1, nsy-1,
mrp-1, fmi-1, zfp-1, par-1, kin-2, nhr-3, sax-3, F26A10.2, gpa-7, rbc-1, nca-2, ceh-14, cst-2, B0198.3, deb-1, rpm-1, dys-1, jph-1, ptrn-1, sup-26, nkb-1, jmjd-3.1, egl-30, unc-43, dyn-1,
pde-1, unc-51, pac-1, egl-8, lin-17, egl-2, unc-73, apa-2, dgk-1, unc-31, sad-1, elks-1, che-3, aat-3, plx-2, unc-13, daf-3, olrn-1, unc-104, mig-10, pat-12, camt-1, unc-34, sea-2, mca-3
